Euschistus servus: curated Gene Ontology annotations
Source: UniProt-GOA
Evidence codes: HDA high-throughput direct assay; ISS sequence or structural similarity

extracellular region (cellular component, GO:0005576)
- P86573 (Tachykinin-related peptide 5): located in, HDA PMID:19084564
- P86570 (Tachykinin-related peptide 2): located in, HDA PMID:19084564
- P86571 (Tachykinin-related peptide 3): located in, HDA PMID:19084564
- P86552 (Allatotropin-related peptide): located in, ISS
- P86569 (Tachykinin-related peptide 1): located in, HDA PMID:19084564
- P86572 (Tachykinin-related peptide 4): located in, HDA PMID:19084564
- P86574 (Tachykinin-related peptide 6): located in, HDA PMID:19084564
